Organism: Homo sapiens
Source: Harmonizome dataset GeneRIF Biological Term Annotations
Set type: biological term
Association: gene-biological term associations from literature-supported statements describing functions of genes
Measurement: association by literature curation

Genes (51):
- ALB (albumin)
- ANG (angiogenin)
- ANGPT1 (angiopoietin 1)
- ANGPT2 (angiopoietin 2)
- AOC3 (amine oxidase copper containing 3)
- APOA1 (apolipoprotein A1)
- APOH (apolipoprotein H)
- ATOH7 (atonal bHLH transcription factor 7)
- C3 (complement C3)
- CCL2 (C-C motif chemokine ligand 2)
- CCN2 (cellular communication network factor 2)
- CD44 (CD44 molecule (IN blood group))
- CDKN2A (cyclin dependent kinase inhibitor 2A)
- CFB (complement factor B)
- CFD (complement factor D)
- COL2A1 (collagen type II alpha 1 chain)
- CXCL12 (C-X-C motif chemokine ligand 12)
- CXCL8 (C-X-C motif chemokine ligand 8)
- DPYSL5 (dihydropyrimidinase like 5)
- EPO (erythropoietin)
- FCN3 (ficolin 3)
- GH1 (growth hormone 1)
- GUSB (glucuronidase beta)
- HGF (hepatocyte growth factor)
- HIF1A (hypoxia inducible factor 1 subunit alpha)
- HMGB1 (high mobility group box 1)
- HMOX1 (heme oxygenase 1)
- IGF1 (insulin like growth factor 1)
- IGFBP6 (insulin like growth factor binding protein 6)
- IL6 (interleukin 6)
- KCNJ13 (potassium inwardly rectifying channel subfamily J member 13)
- KNG1 (kininogen 1)
- LOX (lysyl oxidase)
- NFKB1 (nuclear factor kappa B subunit 1)
- PDGFRA (platelet derived growth factor receptor alpha)
- PGF (placental growth factor)
- PML (PML nuclear body scaffold)
- PON1 (paraoxonase 1)
- PRSS1 (serine protease 1)
- PRSS2 (serine protease 2)
- RS1 (retinoschisin 1)
- SERPINF1 (serpin family F member 1)
- SOD1 (superoxide dismutase 1)
- SORL1 (sortilin related receptor 1)
- SST (somatostatin)
- TGFB1 (transforming growth factor beta 1)
- TGFB2 (transforming growth factor beta 2)
- TNC (tenascin C)
- TNF (tumor necrosis factor)
- TTR (transthyretin)
- VEGFA (vascular endothelial growth factor A)

Set: vitreous
